# ZNF17 (zinc finger protein 17)

Organism: Homo sapiens
Source: ChEA3 tissue library, lung
Content: genes co-expressed with the factor in samples of this tissue

Co-expressed genes (300):
RP11-8P13.1, RP11-478C6.4, RP3-452M16.1, RP11-93O14.1, TUBAP4, RP11-275I14.2, CTD-2224J9.4, RP11-224O19.5, EEF1B2P5, RP11-304C16.3, OR6M1, ARL5AP4, AC008065.1, HNRNPA1P56, SPDYE17, BPIFA3, EDDM3DP, RP4-533D7.3, TMSB10P2, PKMP4, PABPN1L, CH17-264B6.4, C12orf71, YWHAZP7, RP11-736I10.2,
HMGN2P9, AC069063.2, CTD-3131K8.1, CTB-2L9.1, ACTR3P2, CYP2AB1P, RP11-289K10.1, ARMH3, MMP21, RPL21P38, PTGES3P3, RPL21P110, SFT2D3, AF224669.3, EQTN, RP11-466F5.4, CTA-313A17.3, GAPDHP23, RP11-57G10.1, RP11-152C15.1, RP5-1174J21.2, MON1A, CTC-360J11.4, RPS27P25, RP11-480N24.4,
YWHAEP5, F8A2, NTAN1P2, ATP8A2P3, RP1-181J22.1, HMGN2P4, RP3-323K23.3, RP11-175B9.2, RP11-269M20.1, SHLD2P2, AC007563.4, RP11-85G20.1, RP11-283C24.2, RP11-613H2.2, RPS15AP5, FTLP5, RPS4XP11, RPL10P14, RP11-343H5.4, AC104451.2, RP11-192C21.1, RP1-152L7.9, AP001052.1, AC017079.4, PRAMENP,
RP11-365F18.1, FRG2C, POU3F1, CTD-2349B8.1, AC004980.9, RPL21P24, MT1H, HNRNPKP1, HLA-DRB2, RP11-536P16.5, AC104389.32, PELI3, SPDYE3, RP11-120J4.1, RP11-734E19.1, PMS2P5, GAPDHP31, KRT17P4, PRDM12, CLIC1P1, RP11-451M19.2, RPL9P25, SC22CB-1E7.1, LA16C-17H1.3, RPL9P3,
AL022397.1, RP11-9D8.1, TGFBR3L, OR7A17, RP11-407P2.1, CTD-2313J17.3, RP1-22N22.1, RP11-129B9.1, LRRC37A7P, RP11-516A11.1, DYNLL1P3, UNC93B6, RP11-136I14.3, ADAMTS13, AC007679.1, CFAP95, CTB-159G17.3, PPP1R2B, PPP1R3E, CCDC74BP1, RP5-882O7.4, G6PC1, MORF4L1P1, MTMR14, EEF1DP1,
MCRS1, CDK4P1, CELA2A, KCNIP3, RP11-114H23.3, SUPT20HL1, RP11-193E15.4, AC104634.3, RP11-216N14.7, HNRNPKP4, NOL3, TUBA5P, GPD2, RPL21P44, C9orf153, EEF1A1P2, CTD-3236F5.1, RP11-73B8.1, RP11-302F12.1, RP11-500M8.7, LYL1, ALDOAP1, ZNF260, GAPDHP74, HLA-U,
RP11-266L9.4, HMGN2P17, RP5-1056L3.3, RP11-597D13.7, RP11-529H20.3, AC092155.1, RP11-30K9.1, TRAV39, CTD-2301A4.3, RP11-112N19.2, LDHAP3, RP11-234B24.6, HNRNPA1P21, GAPDHP25, RP11-415K20.1, RP11-140L24.3, RP11-777J24.1, RPS18P12, PMS2P3, RP11-941H19.1, FTLP14, RP11-481E4.1, AP000687.1, RPL21P28, CTD-2192J16.15,
NPB, KRT26, PMS2P9, GAPDHP29, CLK4, SNTG2, GPR132, RP11-85G20.2, RPL21P18, TRGV10, RPL39P5, AC002075.4, RPL13AP7, AC006386.1, AC012005.1, IRGM, NANOGNB, RP11-69L16.5, RP3-340B19.2, NUDC, FTLP2, KRT8P24, MESP2, RP11-762H8.2, RP11-411B6.6,
ARL14EP, RP11-302B13.5, LDHAP5, AC093826.1, DCK, RP11-734J24.1, RPL23AP37, GAPDHP1, RP11-144L1.8, RP1-228H13.1, NDUFA9, GAPDHP38, CSNK2B, RP11-267J23.1, EXOSC1, JMJD4, TAS2R4, C3orf85, NACA3P, TRGJP2, AL691477.1, LDHAP7, HARBI1, RWDD1, LDHAP4,
YWHAZP2, C5orf22, AK4P1, RPL13AP25, PGLYRP2, EEF1GP1, P2RX3, HDDC3, ADCYAP1, MFSD6, SLC66A3, CBFB, MTLN, RPL12P16, LIM2, RP11-613M5.2, PAM16, SBDSP1, SLC25A41, VBP1, RP11-209M4.1, GAPDHP71, CHMP6, OVCA2, RP3-393E18.1,
PDZD11, ACO2, RP11-244E17.1, SPDYE2B, RPL13AP20, TPI1P1, ARHGAP42P4, RP11-346C16.4, PGK1P2, PPP1R7, MROH2A, RP11-366M4.1, RP11-307E17.11, RP11-389O22.4, RP11-778D9.4, FTH1P1, PSMD10P2, H3P36, ZNF813, RP11-51O6.1, DEPDC4, GVQW1, RP3-499B10.3, CTC-484M2.1, OR1AB1P,
AC090804.1, RPL21P39, F8A3, IQCF3, VENTXP4, SCFD2, NINJ1, DECR1, ZNF790, NRBF2P4, ZSCAN2, FTH1P23, USE1, GUSBP2, RP4-539M6.19, RP11-204C16.4, SCO2, CH17-264B6.3, RASAL1, EIF5P1, PHAX, ZNF143, SCN11A, CCDC198, CH17-12M21.1
